Organism: Gallus gallus
Source: Gene Ontology annotations
Aspect: biological process
Evidence codes: IBA biological aspect of ancestor

Genes annotated directly (2):
- XG (Xg glycoprotein): involved in, IBA
- CD99 (CD99 molecule (D blood group)): involved in, IBA

GO term: T cell extravasation
The migration of a T cell from the blood vessels into the surrounding tissue.
Identifier: GO:0072683
Synonyms: T lymphocyte extravasation; T-cell extravasation; T-lymphocyte extravasation
Parent terms: is a cellular extravasation; is a T cell migration
